# Sim1 (single-minded family bHLH transcription factor 1)

Organism: Mus musculus
Source: RegNetwork

Targets (7):
Arnt, Fancm, Hsp90aa1, Lep, Nhlh1, Plxnc1, Tph2
